Organism: Mus musculus
Source: Alliance of Genome Resources curated wild-type expression
Aspect: anatomical structure

Genes expressed here (1):
- Pgr (progesterone receptor): (TS27, immunohistochemistry) PMID:17574608; (TS26, immunohistochemistry) PMID:17574608

Structure: mesenchyme of glans clitoris
Identifier: EMAPA:30715
Parent terms: is a female reproductive system mesenchyme; part of glans clitoris
